microRNA set: alternative mRNA splicing via spliceosome
Species: Homo sapiens
Database: miEAA, miRPathDB GO Biological process mature

microRNAs (21):
hsa-miR-125a-5p hsa-miR-1296-5p hsa-miR-149-5p hsa-miR-15b-5p hsa-miR-186-5p hsa-miR-218-5p hsa-miR-30a-3p hsa-miR-324-5p hsa-miR-378a-3p hsa-miR-378b hsa-miR-378c hsa-miR-378d hsa-miR-378e hsa-miR-378f hsa-miR-378h hsa-miR-378i hsa-miR-422a hsa-miR-4638-3p hsa-miR-615-3p hsa-miR-647 hsa-miR-6835-3p
